Organism: Danio rerio
Source: FishEnrichr library GO Cellular Component 2018
Set type: genes annotated to a Gene Ontology cellular component

Genes (36):
alms1, ccsapa, sdccag8, ift52, bccip, si:dkeyp-20g2, cep63, agbl2, cep162, si:ch211-185a18, cby1, dzip1l, plk4, nedd1, cpap, ift88, stil, saxo6, nin, sass6, rttn, spice1, tcp10, ccnf, cep83,
ccdc92, sirt2, si:dkey-23f9, cetn2, ccsapb, saxo2, cep89, cfap20, cep76, cep19, cep41

Set: centriole (GO:0005814)
